Organism: Mus musculus
Source: MSigDB 2026.2.Mm, Mammalian Phenotype Ontology

Members (8):
- Cntnap2 (contactin associated protein-like 2)
- Grm5 (glutamate receptor, metabotropic 5)
- Tbr1 (T-box brain transcription factor 1)
- Comt (catechol-O-methyltransferase)
- Dyrk1a (dual-specificity tyrosine phosphorylation regulated kinase 1a)
- Arid1b (AT-rich interaction domain 1B)
- Tardbp (TAR DNA binding protein)
- Trim67 (tripartite motif-containing 67)

Set: MP_COGNITIVE_INFLEXIBILITY
inability to change attention or a cognitive behavior as an adaptation to the demands of external stimuli
Exact source: MP:0014115
